Organism: Homo sapiens
Source: CellMarker 2.0
Tissue: Lung
Condition: Lung Cancer

Marker genes (13):
- CBLN4 (cerebellin 4 precursor): experiment (PMID 34127680)
- CPLX2 (complexin 2): experiment (PMID 34127680)
- CST2 (cystatin SA): experiment (PMID 34127680)
- DUSP13B (dual specificity phosphatase 13B): experiment (PMID 34127680)
- HSPA6 (heat shock protein family A (Hsp70) member 6): experiment (PMID 34127680)
- MT-ND2 (mitochondrially encoded NADH dehydrogenase 2): experiment (PMID 34127680)
- OR8B3 (olfactory receptor family 8 subfamily B member 3): experiment (PMID 34127680)
- S100A8 (S100 calcium binding protein A8): experiment (PMID 34127680)
- S100A9 (S100 calcium binding protein A9): experiment (PMID 34127680)
- SACK1A (scaffolding CK1 anchoring protein A): experiment (PMID 34127680)
- SLC22A3 (solute carrier family 22 member 3): experiment (PMID 34127680)
- TLL1 (tolloid like 1): experiment (PMID 34127680)
- UNC5C (unc-5 netrin receptor C): experiment (PMID 34127680)

Cell type: Adenocarcinoma stem-like cell, Lung, Lung Cancer
Papers: Dissecting the multi-omics atlas of the exosomes released by human lung adenocarcinoma stem-like cells. NPJ genomic medicine 2021 (PMID 34127680)
